Gene list: Proteasome beta-type subunit, conserved site
Species: Homo sapiens
Database: Harmonizome dataset InterPro Predicted Protein Domain Annotations
Link: https://www.ebi.ac.uk/interpro/entry/IPR016050
Set type: protein domain
Association: protein-protein domain associations by sequence similarity to domain signatures
Measurement: association by computational motif search

Genes (12):
PSMA4, PSMB1, PSMB10, PSMB11, PSMB2, PSMB3, PSMB4, PSMB5, PSMB6, PSMB7, PSMB8, PSMB9
